Set: pursuit
Species: Homo sapiens
Database: Harmonizome dataset GeneRIF Biological Term Annotations
Set type: biological term
Association: gene-biological term associations from literature-supported statements describing functions of genes
Measurement: association by literature curation

Genes (9):
NRG1, GRM3, ZDHHC8, KMO, GABRA2, COMT, F8, ATM, RANBP1
